Ciona savignyi: curated Gene Ontology annotations
Source: UniProt-GOA
Evidence codes: ISS sequence or structural similarity

ATP hydrolysis activity (molecular function, GO:0016887)
- O15998 (Actin, muscle): enables, ISS
